proximal medullary amacrine neuron PmLM7
Drosophila melanogaster, Alliance of Genome Resources curated wild-type expression

Proximal medullary wide-field amacrine neuron that arborizes extensively in medulla layer M7 and a few in M8-M10. The finest terminals in the medulla are dendritic, forming post-synaptic terminals (Morante and Desplan, 2008).

Identifier: FBbt:00110133
Synonyms: PmLM7
Parent terms: is a adult optic lobe neuron; is a proximal medullary amacrine neuron; is a optic lobe wide-field columnar neuron

Genes expressed here (1):
- ey (eyeless): (adult stage, in situ reporter) PMID:18403201
